Organism: Bos taurus
Source: Gene Ontology annotations
Aspect: molecular function
Evidence codes: IBA biological aspect of ancestor; IEA electronic annotation

Genes annotated directly (2):
- IL18R1: enables, IBA; IEA
- IL18RAP: enables, IBA; IEA

GO term: interleukin-18 receptor activity
Combining with interleukin-18 and transmitting the signal from one side of the membrane to the other to initiate a change in cell activity.
Identifier: GO:0042008
Synonyms: IL-18 receptor activity; IL-18R
Parent terms: is a cytokine receptor activity
